# ZSCAN1 (zinc finger and SCAN domain containing 1)

Organism: Homo sapiens
Source: ChEA3 tissue library, cervix
Content: genes co-expressed with the factor in samples of this tissue

Co-expressed genes (300):
SYT3, RAB39B, KIF5A, CACNG7, KLHDC8A, RGS4, GRID2, KIF1A, HMX1, MAGEA4, TUBB2B, MMRN1, SEMA3D, DCDC2, ZNF705G, NF1P8, MRPS36P5, NALF2, TP53TG3F, AC133551.1, KISS1R, CA8, MKNK2P1, SOX8, TMEM179,
MYOZ2, SOX2, TP53TG3GP, RP11-510P12.1, GATA4, TP53TG3C, RP11-191H23.1, OTOL1, RP11-364B14.3, SPMIP2, RP11-536C10.17, RNASEH1P1, AC243734.1, KCNH2, PALM3, TINAG, HCRTR2, PPP1R1A, DEFB134, SUMO1P1, GABRD, AC092013.1, PIANP, CTNNA3, KAAG1,
RP11-404K5.1, CYP1D1P, EFNB3, BEND4, GS1-600G8.4, RP11-432M8.17, RP5-1033K19.2, CUX2, MED15P8, GLDC, TMEM183AP1, NF1P10, CAMKV, C2orf69P1, SNCB, LIN28B, RP11-129H15.1, CLUHP4, PPM1E, CDRT15P10, TBC1D3P1, SP3P, SEMA3E, SLC8A2, TMEM88,
DPP3P2, USP44, TUBB4A, CCDC63, KIF5C, RP11-47A17.2, HMGB3P18, PCSK1N, NR5A2, NMS, OR8A1, NLRP4, RP5-961K14.1, TOX, HSPA1B, SCG2, CARD18, PARP1P2, PAX2, OLIG2, PRRT4, ENTREP2, SYN1, CACNA2D2, CBLN1,
DSCR4, TGIF2LX, RP11-436H11.1, DASS-161H22.6, SPRY1, ATXN3L, ZNF280A, MRPL9P1, RNF128, ISYNA1, IGLON5, MLLT10P2, MAGEA10, PRR36, HTR6, RP11-15H7.2, GNAT3, RP11-261B23.1, XXBAC-BPG32J3.22, TRIM48, RP11-746M1.2, IGHV2OR16-5, TRIML1, MEIOB, ERHP2,
HOXD1, KCNQ2, SRXN1, TP53TG3B, ADGRG6, LINGO1, MAGEA5P, CDH18, GJA3, REEP2, RP11-536C10.20, ADAM2, LY6H, PAX3, NF1P7, ZNF849P, CCT7P2, TATDN2P3, NPPC, SCAMP5, RP11-178C3.8, UCHL1, CH507-236L23.2, CH507-338C24.2, SOCS5P5,
AC104073.1, CLUHP5, ZNF705D, RP11-257I8.1, CCDC140, CES5AP1, CRMP1, HBQ1, MAB21L2, DNAJB1, NKAIN1P1, CTD-2319I12.9, SOSTDC1, DUX4L19, SLC32A1, DRD5P2, COL26A1, KCNC1, ZNF705CP, ELOCP18, ERBB4, RP11-673C5.1, PNMA8A, LRRC53, NKAIN1,
FOXG1, PDE4DIPP1, PHF21B, CEND1, RPE65, FGFR3P5, RP11-165D20.1, MAGEA2, APBB2, DIRAS1, RP1-186E20.1, REG3G, CH17-13I23.1, RARRES2P6, AC136612.1, GPC4, RNASEH1P2, UBC, FBLL1, PANX3, MGARP, NKX2-5, RP11-763B22.7, PM20D1, LRRC3B,
ADAM18, MAGEC1, NID1, ACTG1P22, OLFM3, GTSF1, POM121L2, GP1BB, RP11-81H14.4, TRIM49D2, VAX1, GPC3, ACTL6B, ADGRB1, NMBR, CNN2, LDHBP3, C2orf72, GAP43, RAPGEF2, CT476828.21, CT476828.5, AC009477.7, RP11-1134I14.4, TUBB3,
ZFHX4, CFAP77, OTX2, DPYSL5, NR2E1, PDZD4, HMOX1, UQCRFS1P3, CYP26A1, NEBL, RP11-554D14.2, SLIT2, PHLPP1, MGAT3, MLIP, VPS37D, RP11-554D14.4, KIRREL2, GNAQP1, CCDC92B, RSPH14, SCGB3A2, CITED1, CADM2, DKKL1,
CCKBR, CNGA4, OR8Q1P, ARL4A, FAM90A7, NCOR1P3, DRD5, SLC25A5P7, KCNC3, ERICH5, COL11A1, NPTX2, SLC7A3, ATP1A3, VAX2, FERD3L, RPL5P20, HHIP, GAGE10, RP11-432M8.12, HSP90AA1, RFPL4B, AF146191.6, PALD1, BTG4,
CELF2, OR8A2P, NUDT11, CHRNA4, CIB2, RP11-609L23.2, LRRTM1, MAP3K14, ID4, CT476828.20, GJA1, IGFBP2, ZFP69B, ANKRD1, DDX11L16, RAB6B, MED12L, DNAJA1P5, OR2H2, BOLA2P3, DLGAP3, HSPA1A, CLIC4P3, BARX2, TENM3
